ZNF136 (zinc finger protein 136)
Homo sapiens, ChEA3 tissue library, colon

Content: genes co-expressed with the factor in samples of this tissue

Co-expressed genes (300):
CEP44, ZNF430, ZNF557, ZNF169, PDE12, PSPN, FAM106A, NRDE2, ZNF713, RUFY2, CTD-2192J16.17, SYNE1, KIN, ZNF431, MED28, PIAS2, ZNF619, LDHC, TRIM13, CD300LD, AC073333.1, THUMPD1, ZNF483, FER, ZNF714,
CNR2, ZC3H14, PDZD9, SLC7A13, EXOSC6, ZNF788P, GMEB1, CSPG4P12, RPL21P121, RAB21, P2RX5-TAX1BP3, ODAPH, PIK3C3, AC009060.1, ABRAXAS1, ZNF225, ZKSCAN3, TCAF2, ETFBKMT, MORN3, TMEM106B, ZCWPW2, ZNF493, ORC6, SLC36A3,
NWD1, MTCO3P21, CORIN, COL28A1, ZNF101, TRAPPC2, ZNF37BP, DCLRE1C, PCDHA4, PGBD4, ZNF844, AC010412.1, AC022405.1, CLLU1, RILPL1, ZNF716, CDK4P1, TTL, ZNF667, KRTAP9-6, ZNF441, CHRNB4, CACNG8, PRR27, ARIH1,
RP11-583F2.1, SLC9A7, AC013470.8, SCD5, AL356289.1, RP11-163O19.10, ZNF555, POLK, CRPPA, ZNF548, RP11-628J14.1, MCF2L2, C2CD3, PCDHB16, ZNF445, LUZP2, CEP97, CDKL5, AVL9, ZNF426, CFAP251, RP11-409K15.1, ATP6V0A2, DPY19L1P1, RP4-675G8.3,
LCLAT1, HSPE1P16, GPR82, S100PBP, NABP1, SPATA4, ZNF562, GABRG3, ZNF780B, SMAD2, RFTN2, ZNF826P, KRABD5, LINC02898, NOS2P3, MLANA, ZNF674, SLC1A6, METTL6, PAPOLG, ZFP14, FAM151B, CFAP299, FAM9C, AK7,
GPALPP1, RP11-451G4.2, RBM22P2, ZSCAN30, RP11-99A14.1, SLC16A7, MRPS10P2, AOX3P, RBM28, C16orf82, THAP6, ZNF780A, GPR32, METTL8, ICA1L, ZFP42, PTEN, YWHAQP5, TRPM8, PRXL2C, NEK5, DNAI7, DNTTIP2, GLB1L3, C2orf92,
TMEM78, ZNF621, ZNF419, SRD5A1, AMER2, DDX6, FNTA, ZNF559, CCL16, BTBD7P1, RP1-272E8.1, NR6A1, LGI1, TRIM49D1, USP8, LMOD3, GOLGA6C, TBC1D7, KAT7, ECT2L, ZNF563, DDHD1, GYG2P1, GSG1, RAD51D,
UNC45B, CEP135, OR4A46P, MED17, KLF8, GUSBP5, DNAL1, PUS7L, CLN5, ZNF121, MTO1, CTSLP2, RCN2, FBXL20, RP4-614C10.4, CASP14, SLC4A5, LRRD1, ZNF626, SLC25A30, RP11-793H13.12, EYS, GPR137C, ZNF766, ARHGAP22,
CCDC144A, RPS24P18, SV2B, CCT6B, ADCY8, CPAMD8, CDH18, GNRHR2, BNIP3P37, RNF168, RP11-58E21.1, ZNF765, RAD9B, ANKRD62P1, OR4N2, C12orf60, PARP11, SLC4A1AP, ZNF791, KCNB1, AP4S1, AC109486.1, KIR3DX1, ADGRD2, IFT38,
ADCY2, L2HGDH, AC063976.7, TPTE2P2, LPAL2, ANKRD7, DNAH7, CYP20A1, SPATA1, PYHIN5P, LRTM3, HTN3, PLEKHA5, USP33, RP11-217O12.1, CEP126, SPMIP2, TOGARAM2, OR4A49P, IL1RAP, GPR157, C2orf81, CFAP92, RP11-358L22.2, ANKRD26P2,
ZNF37A, LETM2, POLN, FAM228B, GVQW1, NDST3, SEPTIN14, KLRD1, RAX2, ASB15, SLCO1A2, SCLT1, CA5B, ZNF891, CYP27C1, WNK3, RP11-402G3.4, ZNF26, LRRC69, NIM1K, AC017081.1, AC017081.3, ZNF876P, OLA1P3, RP11-77H9.1,
RP11-475E11.2, SCN11A, NEGR1, RP11-134L4.2, RP11-506B6.7, RP11-179A10.2, RP11-252C24.2, ADIPOR1P1, ZNF99, RP11-307A17.2, CYP4F8, SEC63P2, KCNH5, OR51A3P, ABRA, CALN1, ZNF675, IDO2, RP11-453N18.1, IGHVII-74-1, FNIP1, PCNX4, ZFYVE26, CPSF2, EML6
